Gene list: Multiple self healing squamous epithelioma
Species: Homo sapiens
Database: Enrichr library Rare Diseases AutoRIF Gene Lists
Set type: genes associated with a disease
Resource: https://amp.pharm.mssm.edu/geneshot/

Genes (20):
- GSN (gelsolin)
- XPA (XPA, DNA damage recognition and repair factor)
- COL14A1 (collagen type XIV alpha 1 chain)
- ABO (ABO, alpha 1-3-N-acetylgalactosaminyltransferase and alpha 1-3-galactosyltransferase)
- EGFR (epidermal growth factor receptor)
- NINJ1 (ninjurin 1)
- DBH (dopamine beta-hydroxylase)
- GPI (glucose-6-phosphate isomerase)
- TGFBR1 (transforming growth factor beta receptor 1)
- FANCC (FA complementation group C)
- BRAF (B-Raf proto-oncogene, serine/threonine kinase)
- NR4A3 (nuclear receptor subfamily 4 group A member 3)
- ABL1 (ABL proto-oncogene 1, non-receptor tyrosine kinase)
- AK1 (adenylate kinase 1)
- TSC1 (TSC complex subunit 1)
- CDC14B (cell division cycle 14B)
- ZNF169 (zinc finger protein 169)
- AAGAB (alpha and gamma adaptin binding protein)
- GAS1 (growth arrest specific 1)
- DSG3 (desmoglein 3)
